Organism: Canis lupus familiaris
Source: Gene Ontology annotations
Aspect: cellular component
Evidence codes: IBA biological aspect of ancestor; IEA electronic annotation

Genes annotated directly (4):
- IRGQ (immunity related GTPase Q): is active in, IEA
- NBR1 (NBR1 autophagy cargo receptor): colocalizes with, IEA | is active in, IBA | located in, IEA
- TBC1D12 (TBC1 domain family member 12): is active in, IBA
- TRIM32 (tripartite motif containing 32): is active in, IEA

Genes annotated directly: located in, IEA (43):
A0A8I3MXD9, A0A8I3N7J8, A0A8I3P4S2, AMBRA1, ATG12, ATG4B, ATG9A, ATP13A2, AUP1, BECN1, CLN3, FTH1, FTL, GABARAP, GABARAPL1, GABARAPL2, HAP1, HTT, LOC119877428, MAP1LC3C, MAPK15, MEFV, NRBF2, OPTN, PIK3R4,
PIP4K2A, PIP4K2B, RAB12, SNAP29, SQSTM1, STX17, TAX1BP1, TBC1D17, TBC1D5, TMEM230, TRIM21, UBQLN1, UBQLN4, UVRAG, VPS11, VPS33A, WDFY3, WIPI2

Genes annotated directly: is active in, IBA | located in, IEA (15):
- ATG14 (autophagy related 14)
- ATG5 (autophagy related 5)
- ATG9B (autophagy related 9B)
- C9orf72 (C9orf72-SMCR8 complex subunit)
- CALCOCO2 (calcium binding and coiled-coil domain 2)
- FYCO1 (FYVE and coiled-coil domain autophagy adaptor 1)
- RAB23 (RAB23, member RAS oncogene family)
- RAB24 (RAB24, member RAS oncogene family)
- RUFY4 (RUN and FYVE domain containing 4)
- TBC1D25 (TBC1 domain family member 25)
- TP53INP1 (tumor protein p53 inducible nuclear protein 1)
- TP53INP2 (tumor protein p53 inducible nuclear protein 2)
- ULK1 (unc-51 like autophagy activating kinase 1)
- ULK2 (unc-51 like autophagy activating kinase 2)
- ULK3 (unc-51 like kinase 3)

Further genes annotated to more specific terms (28):
A0A8I3MXE7 ATG16L1 ATP6AP2 CHMP1A CHMP2A CHMP2B CHMP3 CHMP4A CHMP4C CHMP7 ENTPD4 LAMP1 LAMP2 LOC100683203 LRRK2 RAB2A RAB2B RAB30 RAB7A RB1CC1 RUBCNL TECPR1 TEX264 TM9SF1 TMEM150B
WDR81 WIPI1 YKT6

GO term: autophagosome
A double-membrane-bounded compartment that engulfs endogenous cellular material as well as invading microorganisms to target them to the lytic vacuole/lysosome for degradation as part of macroautophagy.
Identifier: GO:0005776
Synonyms: autophagic vacuole
Parent terms: is a vacuole
Child terms with annotated genes: autophagosome membrane (42); amphisome (9)
